# Dravet syndrome

Organism: Homo sapiens
Source: Enrichr library Rare Diseases AutoRIF ARCHS4 Predictions
Set type: genes associated with a disease
Resource: https://amp.pharm.mssm.edu/geneshot/

Genes (200):
SV2B, SLC8A2, UNC13A, SLC6A7, CA11, FAM131B, LGI3, ASPNAT, GABRD, KCNQ2, ARHGEF25, NRGN, SNAP25, RASGRF1, SEPTIN4, PEX5L, ADAM22, NPTX1, CASKIN1, ADCY1, ACAP3, HPCA, KCNC3, KIF1A, CAMK2B,
PACSIN1, DLGAP1, CLSTN3, RAB6B, SLC6A17, IQSEC3, KCNA1, PSD, HCN2, TMEM151B, RAB3A, RUNDC3A, KCNJ9, NYAP1, ADGRB2, CHN1, AGAP2, TEF, NXPH3, SCN1B, RIMS3, KLC2, SNCB, PHYHIP, KNDC1,
KCNT1, CEND1, MAPK8IP1, LMTK3, GRIN1, ATP1A3, CAMKK2, PRKAR1B, DNM1, BSN, TMOD2, NCS1, BRSK2, SRCIN1, RBFOX1, YWHAG, GDI1, NDRG4, PAQR6, CPLX1, MTSS2, SYN2, PCDHGC5, DIRAS2, DNAJC6,
NPTXR, NRXN2, MAPT, PNMA8B, SEPTIN5, KCNJ4, CRTC1, PPFIA3, PI4KA, SPTAN1, IDS, UNC5A, BRSK1, FBXL16, GAS7, KIF5A, MCF2L, CALM1, MAP3K10, GABBR1, APBB1, SNPH, NFASC, CPLX2, SCN2A,
PRRT2, SCAMP5, CAMK2N1, CADM3, ADGRL1, LYNX1, JPH3, SLC6A1, PDZD4, PPFIA4, PKD1, PPP2R2C, FAIM2, KCNS1, HPCAL4, SYT7, GRIN2A, ENO2, APLP1, GPRC5B, SYT11, GABRA1, KCNA2, AK5, DLGAP3,
THRA, SV2A, PRKCZ, ZNF365, DOCK3, STXBP1, KIF3C, NAPB, GALNT17, B3GAT1, ABCA2, GRIN2C, SLC17A7, TPPP, ATP1B2, CPNE6, SYT1, TMEM59L, MAPRE3, CLIP3, PHF24, RAPGEF4, VAMP2, FAM163B, NGEF,
SPTBN2, STMN3, SYN1, STX1B, NDRG2, PLEKHB1, CNTNAP1, SLC22A17, CHD5, SLC12A5, SNAP91, DIRAS1, SPTBN4, VSNL1, TUBB4A, KIAA0513, SYP, ATP6V0A1, KCNH3, OLFM1, CHRM1, RPH3A, DLG4, EPB41L1, SLC25A23,
MAPK8IP2, DNAJB2, RBFOX3, SYNGR1, CABP1, KCNC1, RAP1GAP, RP5-1187M17.10, NCDN, HAPLN4, ADAM11, ARHGEF4, GNAO1, MTURN, ATP2B2, SCN2B, CAMK2A, CALM3, YWHAH, ATP2B3, SULT4A1, MAPK8IP3, MAP1A, SLC1A2, CDK5R2
